Omenn syndrome
Drosophila melanogaster, Alliance of Genome Resources disease annotations

A severe combined immunodeficiency that has material basis in the RAG1 and RAG2 genes on chromosome 11p and the Artemis gene on chromosome 10p. It is characterized by erythroderma, desquamation, alopecia, chronic diarrhea, failure to thrive, lymphadenopathy, and hepatosplenomegaly.

Identifier: DOID:0060010
Synonyms: combined immunodeficiency with hypereosinophilia; familial reticuloendotheliosis, with eosinophilia; Omenn's syndrome; Omenns syndrome; severe combined immunodeficiency with hypereosinophilia
Parent terms: is a syndrome; is a severe combined immunodeficiency; is a Eosinophilia
Evidence codes: IEA electronic annotation

Associated genes (3):
- Prosbeta2 (Proteasome beta2 subunit): implicated via orthology, IEA based on PUP1 (Sce)
- Prosbeta2R1 (Proteasome beta2 subunit-related 1): implicated via orthology, IEA based on PUP1 (Sce)
- Prosbeta2R2 (Proteasome beta2 subunit-related 2): implicated via orthology, IEA based on PUP1 (Sce)
